GO term: negative regulation of antigen processing and presentation of peptide or polysaccharide antigen via MHC class II
Species: Sus scrofa
Database: Gene Ontology annotations
Description: Any process that stops, prevents, or reduces the frequency, rate, or extent of antigen processing and presentation of antigen (peptide or polysaccharide) via MHC class II.
Identifier: GO:0002581
Synonyms: down regulation of antigen processing and presentation of peptide or polysaccharide antigen via MHC class II; down-regulation of antigen processing and presentation of peptide or polysaccharide antigen via MHC class II; downregulation of antigen processing and presentation of peptide or polysaccharide antigen via MHC class II; negative regulation of peptide or polysaccharide antigen processing and presentation via MHC class II
Parent terms: is a negative regulation of antigen processing and presentation; is a regulation of antigen processing and presentation of peptide or polysaccharide antigen via MHC class II
Regulates: negatively regulates antigen processing and presentation of peptide or polysaccharide antigen via MHC class II
Child terms with annotated genes: negative regulation of antigen processing and presentation of peptide antigen via MHC class II (1)
Aspect: biological process
Evidence codes: IEA electronic annotation

Genes annotated directly (1):
- THBS1 (thrombospondin 1): involved in, IEA

Further genes annotated to more specific terms (1):
- HLA-DOB
